microRNA set: NOTCH1 Intracellular Domain Regulates Transcription
Species: Homo sapiens
Database: miEAA, miRPathDB Reactome mature

microRNAs (18):
- hsa-miR-100-5p
- hsa-miR-140-5p
- hsa-miR-145-5p
- hsa-miR-200b-3p
- hsa-miR-22-3p
- hsa-miR-2681-5p
- hsa-miR-296-3p
- hsa-miR-30a-3p
- hsa-miR-30c-5p
- hsa-miR-34a-3p
- hsa-miR-429
- hsa-miR-449a
- hsa-miR-615-3p
- hsa-miR-653-5p
- hsa-miR-6716-5p
- hsa-miR-675-5p
- hsa-miR-92a-1-5p
- hsa-miR-92a-3p
